armadillo repeat domain binding
Macaca mulatta, Gene Ontology annotations

Binding to an armadillo repeat domain, an approximately 40 amino acid long tandemly repeated sequence motif first identified in the Drosophila segment polarity protein armadillo. Arm-repeat proteins are involved in various processes, including intracellular signaling and cytoskeletal regulation.

Identifier: GO:0070016
Synonyms: Arm repeat domain binding; armadillo domain binding; armadillo repeat binding
Parent terms: is a protein domain specific binding
Aspect: molecular function
Evidence codes: IEA electronic annotation

Genes annotated directly: enables, IEA (6):
STRN3, CNOT1, STRN, TCF7L2, LEF1, STRN4
